# NAADP-sensitive calcium-release channel activity

Organism: Sus scrofa
Source: Gene Ontology annotations
Aspect: molecular function
Evidence codes: IBA biological aspect of ancestor; IEA electronic annotation

Enables the transmembrane transfer of a calcium ion by a channel that opens when nicotinic acid adenine dinucleotide phosphate (NAADP) has been bound by the channel complex or one of its constituent parts.

Genes annotated directly (5):
- MCOLN3 (mucolipin TRP cation channel 3): enables, IBA
- TPCN2 (two pore segment channel 2): enables, IEA
- MCOLN1 (mucolipin TRP cation channel 1): enables, IBA
- TPCN1 (two pore segment channel 1): enables, IEA
- MCOLN2 (mucolipin TRP cation channel 2): enables, IBA

Identifier: GO:0072345
Parent terms: is a intracellularly gated calcium channel activity
